Organism: Homo sapiens
Source: Enrichr library Jensen DISEASES
Set type: genes associated with a disease
Resource: http://diseases.jensenlab.org/

Genes (12):
IL1RAPL2 MFAP4 NFIX NRK NSD1 NSD2 NSD3 PLXDC2 RNF135 SLC17A5 XYLT2 ZNF496

Gene set: Sotos syndrome
